Organism: Homo sapiens
Source: miEAA, GO Annotations indirect mature

microRNAs (712):
hsa-miR-3620-5p, hsa-miR-5001-5p, hsa-miR-942-3p, hsa-miR-6128, hsa-miR-509-3-5p, hsa-miR-373-5p, hsa-miR-372-3p, hsa-miR-6715b-5p, hsa-miR-660-3p, hsa-miR-4498, hsa-miR-4802-3p, hsa-miR-6758-5p, hsa-miR-6823-5p, hsa-miR-32-5p, hsa-miR-409-3p, hsa-miR-4684-5p, hsa-miR-6828-5p, hsa-miR-6839-3p, hsa-miR-7847-3p, hsa-miR-4537, hsa-miR-1203, hsa-miR-520d-3p, hsa-miR-6837-3p, hsa-miR-130b-3p, hsa-miR-4778-5p,
hsa-miR-6832-3p, hsa-miR-6880-5p, hsa-miR-223-5p, hsa-miR-6807-5p, hsa-miR-7851-3p, hsa-miR-6756-3p, hsa-miR-7843-3p, hsa-miR-3163, hsa-miR-619-3p, hsa-miR-204-5p, hsa-miR-3192-5p, hsa-miR-663a, hsa-miR-6129, hsa-miR-4789-3p, hsa-miR-3613-5p, hsa-miR-6867-5p, hsa-miR-4799-3p, hsa-miR-370-3p, hsa-miR-616-5p, hsa-miR-501-3p, hsa-miR-186-5p, hsa-miR-568, hsa-miR-4789-5p, hsa-miR-6845-5p, hsa-miR-877-3p,
hsa-miR-3173-3p, hsa-miR-1255a, hsa-miR-335-3p, hsa-miR-3940-5p, hsa-miR-196b-5p, hsa-miR-497-5p, hsa-miR-889-5p, hsa-miR-503-5p, hsa-miR-548e-3p, hsa-miR-4723-5p, hsa-miR-92a-3p, hsa-miR-484, hsa-miR-6751-3p, hsa-miR-1229-3p, hsa-miR-6810-5p, hsa-miR-3675-3p, hsa-miR-6501-5p, hsa-miR-664a-3p, hsa-miR-124-3p, hsa-miR-6877-3p, hsa-miR-548l, hsa-miR-5688, hsa-miR-7-1-3p, hsa-miR-192-5p, hsa-miR-6827-5p,
hsa-miR-6799-5p, hsa-miR-520a-3p, hsa-miR-101-3p, hsa-miR-516b-3p, hsa-miR-4310, hsa-miR-7977, hsa-miR-877-5p, hsa-miR-643, hsa-miR-95-5p, hsa-miR-6741-3p, hsa-miR-6800-5p, hsa-miR-873-3p, hsa-miR-4775, hsa-miR-384, hsa-miR-4722-3p, hsa-miR-6763-5p, hsa-miR-429, hsa-miR-3689a-3p, hsa-miR-367-3p, hsa-miR-4648, hsa-miR-142-3p, hsa-miR-4524a-5p, hsa-miR-1302, hsa-miR-6788-5p, hsa-miR-4504,
hsa-miR-4325, hsa-miR-452-5p, hsa-miR-759, hsa-miR-4436b-3p, hsa-miR-5683, hsa-miR-664b-3p, hsa-miR-4682, hsa-miR-5696, hsa-miR-635, hsa-miR-6865-5p, hsa-miR-6890-3p, hsa-miR-1202, hsa-miR-30d-3p, hsa-miR-18a-5p, hsa-miR-605-3p, hsa-miR-149-3p, hsa-miR-3680-3p, hsa-miR-6747-3p, hsa-miR-23b-3p, hsa-miR-423-5p, hsa-miR-510-5p, hsa-miR-8073, hsa-miR-4708-5p, hsa-miR-362-3p, hsa-miR-892c-3p,
hsa-miR-1266-3p, hsa-miR-4295, hsa-miR-301b-3p, hsa-miR-1247-3p, hsa-miR-1908-5p, hsa-miR-6818-5p, hsa-let-7a-2-3p, hsa-miR-5007-5p, hsa-let-7c-5p, hsa-miR-3921, hsa-miR-7156-3p, hsa-miR-33b-5p, hsa-miR-135b-3p, hsa-miR-944, hsa-miR-526b-3p, hsa-miR-661, hsa-miR-3978, hsa-miR-3065-5p, hsa-miR-940, hsa-miR-144-3p, hsa-miR-194-3p, hsa-miR-302d-3p, hsa-miR-4777-3p, hsa-miR-4653-5p, hsa-miR-452-3p,
hsa-miR-924, hsa-miR-129-1-3p, hsa-miR-4695-5p, hsa-miR-323a-5p, hsa-miR-548b-3p, hsa-miR-153-5p, hsa-miR-4418, hsa-miR-513a-5p, hsa-miR-326, hsa-miR-6873-5p, hsa-miR-633, hsa-miR-519d-3p, hsa-miR-4685-5p, hsa-miR-181a-5p, hsa-miR-4645-5p, hsa-miR-5572, hsa-miR-3682-5p, hsa-miR-4481, hsa-miR-3689b-3p, hsa-miR-106b-5p, hsa-miR-3663-5p, hsa-miR-5583-3p, hsa-miR-6736-5p, hsa-miR-548ax, hsa-miR-6802-3p,
hsa-miR-1587, hsa-miR-6749-3p, hsa-miR-6722-3p, hsa-miR-4697-3p, hsa-miR-613, hsa-miR-15a-5p, hsa-miR-603, hsa-miR-548ah-5p, hsa-miR-4284, hsa-miR-4438, hsa-miR-495-3p, hsa-miR-4448, hsa-miR-320b, hsa-miR-203a-3p, hsa-miR-1304-3p, hsa-miR-4477a, hsa-miR-6787-5p, hsa-miR-450a-2-3p, hsa-miR-4328, hsa-miR-6731-5p, hsa-miR-4707-3p, hsa-miR-6762-5p, hsa-miR-34a-5p, hsa-miR-375-3p, hsa-miR-8085,
hsa-miR-325, hsa-miR-4667-3p, hsa-miR-3621, hsa-miR-4320, hsa-miR-185-5p, hsa-miR-6776-5p, hsa-miR-628-5p, hsa-miR-199b-5p, hsa-miR-21-5p, hsa-miR-4714-3p, hsa-miR-668-3p, hsa-miR-4659a-3p, hsa-miR-4644, hsa-miR-4487, hsa-miR-5006-5p, hsa-miR-6829-3p, hsa-miR-4306, hsa-miR-486-5p, hsa-miR-454-3p, hsa-miR-6893-3p, hsa-miR-671-5p, hsa-miR-511-3p, hsa-miR-3150a-3p, hsa-miR-6514-3p, hsa-miR-26b-5p,
hsa-miR-6851-5p, hsa-miR-1913, hsa-miR-1262, hsa-miR-7109-3p, hsa-miR-146b-5p, hsa-miR-7151-3p, hsa-miR-31-3p, hsa-miR-665, hsa-miR-578, hsa-miR-3622a-3p, hsa-miR-6760-5p, hsa-miR-7854-3p, hsa-miR-219b-3p, hsa-miR-3925-5p, hsa-miR-3122, hsa-miR-6857-5p, hsa-miR-1252-3p, hsa-miR-516a-3p, hsa-miR-6780b-5p, hsa-let-7d-5p, hsa-miR-4745-5p, hsa-miR-145-5p, hsa-miR-3124-3p, hsa-miR-6516-5p, hsa-miR-193a-3p,
hsa-miR-3127-3p, hsa-miR-6088, hsa-miR-3074-5p, hsa-miR-7106-5p, hsa-miR-6780a-5p, hsa-miR-106b-3p, hsa-miR-583, hsa-miR-3620-3p, hsa-miR-7161-3p, hsa-miR-1253, hsa-miR-302c-3p, hsa-miR-423-3p, hsa-miR-6856-5p, hsa-miR-512-5p, hsa-miR-4421, hsa-miR-1207-3p, hsa-miR-5680, hsa-miR-29b-2-5p, hsa-miR-6727-3p, hsa-miR-6792-3p, hsa-miR-576-3p, hsa-miR-4726-3p, hsa-miR-6511a-5p, hsa-miR-520b-3p, hsa-miR-6132,
hsa-miR-6756-5p, hsa-miR-126-3p, hsa-miR-6513-5p, hsa-miR-365b-5p, hsa-miR-6740-5p, hsa-miR-4797-5p, hsa-miR-7153-5p, hsa-miR-1255b-5p, hsa-miR-4701-5p, hsa-miR-3714, hsa-miR-4446-3p, hsa-miR-6891-3p, hsa-miR-3672, hsa-miR-195-5p, hsa-miR-6878-5p, hsa-miR-371b-5p, hsa-miR-6808-5p, hsa-miR-1233-5p, hsa-miR-29b-3p, hsa-miR-200b-3p, hsa-miR-6769a-5p, hsa-miR-3666, hsa-miR-3148, hsa-miR-125a-5p, hsa-miR-4770,
hsa-miR-183-5p, hsa-miR-543, hsa-miR-548ar-3p, hsa-miR-6865-3p, hsa-miR-221-5p, hsa-miR-6879-5p, hsa-miR-4659b-3p, hsa-miR-4676-3p, hsa-miR-5003-5p, hsa-miR-18a-3p, hsa-miR-3622b-3p, hsa-miR-6090, hsa-miR-2278, hsa-miR-149-5p, hsa-miR-1910-3p, hsa-miR-8052, hsa-miR-340-5p, hsa-let-7e-5p, hsa-miR-6127, hsa-miR-4725-3p, hsa-miR-548f-3p, hsa-miR-30e-3p, hsa-miR-424-5p, hsa-miR-7-5p, hsa-miR-383-3p,
hsa-miR-203b-3p, hsa-miR-3689c, hsa-miR-1260b, hsa-miR-194-5p, hsa-miR-216a-5p, hsa-miR-5186, hsa-miR-1226-3p, hsa-miR-1343-3p, hsa-miR-4733-5p, hsa-miR-378a-5p, hsa-miR-3934-5p, hsa-miR-143-3p, hsa-miR-4435, hsa-miR-4496, hsa-miR-652-3p, hsa-miR-7843-5p, hsa-miR-25-3p, hsa-miR-1537-5p, hsa-miR-106a-5p, hsa-miR-7-2-3p, hsa-miR-6848-3p, hsa-miR-6735-5p, hsa-miR-8055, hsa-miR-4768-5p, hsa-miR-302f,
hsa-miR-3926, hsa-miR-5692a, hsa-miR-373-3p, hsa-miR-15b-5p, hsa-miR-205-5p, hsa-miR-520e-3p, hsa-miR-205-3p, hsa-miR-4718, hsa-miR-4788, hsa-miR-3184-5p, hsa-miR-6774-5p, hsa-miR-5580-3p, hsa-miR-135a-5p, hsa-miR-16-5p, hsa-miR-5588-5p, hsa-miR-1285-5p, hsa-miR-204-3p, hsa-miR-23a-3p, hsa-miR-214-5p, hsa-miR-4668-5p, hsa-miR-762, hsa-miR-766-3p, hsa-miR-6742-3p, hsa-miR-132-3p, hsa-miR-4269,
hsa-miR-548az-3p, hsa-miR-4701-3p, hsa-miR-5693, hsa-miR-4252, hsa-miR-30c-2-3p, hsa-miR-128-3p, hsa-miR-4508, hsa-miR-588, hsa-miR-8062, hsa-miR-4510, hsa-miR-365a-5p, hsa-miR-4755-3p, hsa-miR-6770-5p, hsa-miR-8485, hsa-miR-146a-5p, hsa-miR-3199, hsa-miR-6825-5p, hsa-miR-4703-3p, hsa-miR-222-3p, hsa-miR-4524b-5p, hsa-miR-2115-5p, hsa-miR-3191-5p, hsa-miR-4779, hsa-miR-4778-3p, hsa-miR-574-5p,
hsa-miR-5011-5p, hsa-miR-302b-3p, hsa-miR-6891-5p, hsa-miR-379-5p, hsa-miR-6765-3p, hsa-miR-4511, hsa-miR-615-3p, hsa-miR-3145-5p, hsa-miR-1298-5p, hsa-miR-765, hsa-miR-6086, hsa-miR-4298, hsa-miR-4676-5p, hsa-miR-6789-3p, hsa-miR-4311, hsa-miR-509-5p, hsa-miR-3678-3p, hsa-miR-770-5p, hsa-miR-3120-3p, hsa-miR-5585-5p, hsa-miR-4728-5p, hsa-miR-6785-5p, hsa-miR-548ao-5p, hsa-miR-181c-5p, hsa-miR-5698,
hsa-miR-3662, hsa-miR-3187-3p, hsa-miR-4423-5p, hsa-miR-7111-5p, hsa-miR-5591-5p, hsa-miR-3977, hsa-miR-1277-5p, hsa-miR-1914-5p, hsa-miR-6838-5p, hsa-miR-1225-5p, hsa-miR-548e-5p, hsa-miR-545-3p, hsa-miR-6836-5p, hsa-miR-1185-1-3p, hsa-miR-6781-3p, hsa-miR-6809-3p, hsa-miR-556-3p, hsa-miR-6720-5p, hsa-miR-4700-5p, hsa-miR-6748-5p, hsa-miR-6764-5p, hsa-miR-575, hsa-miR-4671-3p, hsa-miR-548t-5p, hsa-miR-4712-3p,
hsa-miR-6787-3p, hsa-miR-92b-3p, hsa-miR-1972, hsa-miR-1273h-5p, hsa-miR-190a-3p, hsa-miR-215-5p, hsa-miR-184, hsa-miR-197-3p, hsa-miR-377-5p, hsa-miR-6513-3p, hsa-miR-4539, hsa-miR-4790-3p, hsa-miR-206, hsa-miR-363-3p, hsa-miR-130a-3p, hsa-miR-181b-5p, hsa-miR-593-3p, hsa-miR-20a-5p, hsa-miR-5008-5p, hsa-miR-7975, hsa-miR-302e, hsa-miR-296-3p, hsa-miR-7703, hsa-let-7f-1-3p, hsa-miR-1185-2-3p,
hsa-miR-31-5p, hsa-miR-1306-5p, hsa-let-7a-3p, hsa-miR-148a-3p, hsa-miR-4781-5p, hsa-miR-1224-5p, hsa-miR-1-3p, hsa-miR-142-5p, hsa-miR-6843-3p, hsa-miR-155-5p, hsa-miR-1470, hsa-miR-3617-5p, hsa-miR-6837-5p, hsa-let-7b-3p, hsa-miR-664b-5p, hsa-miR-3609, hsa-miR-3622b-5p, hsa-miR-592, hsa-miR-105-5p, hsa-miR-6134, hsa-miR-580-5p, hsa-miR-363-5p, hsa-miR-6814-5p, hsa-miR-367-5p, hsa-miR-1199-5p,
hsa-miR-4999-5p, hsa-miR-5590-3p, hsa-miR-548s, hsa-miR-4720-5p, hsa-miR-6821-3p, hsa-miR-5699-3p, hsa-miR-6835-3p, hsa-miR-5196-5p, hsa-miR-3121-3p, hsa-miR-6861-3p, hsa-miR-887-5p, hsa-miR-7157-5p, hsa-miR-125a-3p, hsa-miR-3689d, hsa-miR-302a-3p, hsa-miR-1293, hsa-miR-4271, hsa-miR-301a-3p, hsa-miR-597-5p, hsa-miR-138-2-3p, hsa-miR-4747-5p, hsa-miR-7162-5p, hsa-miR-3691-3p, hsa-miR-561-3p, hsa-miR-6726-5p,
hsa-miR-4492, hsa-miR-5582-3p, hsa-miR-320d, hsa-miR-548az-5p, hsa-miR-6830-3p, hsa-miR-4480, hsa-miR-4450, hsa-miR-4632-5p, hsa-miR-1250-3p, hsa-miR-3121-5p, hsa-miR-30c-5p, hsa-miR-138-5p, hsa-miR-6131, hsa-miR-324-3p, hsa-miR-6133, hsa-miR-6130, hsa-miR-127-5p, hsa-miR-4300, hsa-miR-548c-3p, hsa-miR-6754-3p, hsa-miR-374b-5p, hsa-miR-4722-5p, hsa-miR-27b-3p, hsa-miR-1273h-3p, hsa-miR-374a-5p,
hsa-miR-450a-1-3p, hsa-miR-29a-3p, hsa-miR-216b-3p, hsa-let-7g-3p, hsa-miR-152-3p, hsa-miR-493-5p, hsa-miR-6748-3p, hsa-let-7b-5p, hsa-miR-30a-3p, hsa-miR-548as-3p, hsa-miR-764, hsa-miR-199a-5p, hsa-miR-4691-5p, hsa-miR-455-3p, hsa-miR-98-3p, hsa-miR-135a-3p, hsa-miR-4667-5p, hsa-miR-4463, hsa-miR-520c-3p, hsa-miR-17-5p, hsa-miR-6811-3p, hsa-miR-6819-3p, hsa-miR-483-3p, hsa-miR-377-3p, hsa-miR-5694,
hsa-miR-103a-3p, hsa-miR-335-5p, hsa-miR-1281, hsa-miR-129-5p, hsa-miR-1245a, hsa-miR-3157-5p, hsa-miR-6833-3p, hsa-miR-8065, hsa-miR-10a-5p, hsa-miR-502-3p, hsa-miR-6790-3p, hsa-miR-3913-5p, hsa-miR-6778-3p, hsa-miR-5093, hsa-miR-579-3p, hsa-miR-6778-5p, hsa-miR-4437, hsa-miR-3976, hsa-miR-1303, hsa-miR-150-5p, hsa-miR-8079, hsa-miR-494-3p, hsa-miR-4652-3p, hsa-miR-6783-3p, hsa-miR-329-3p,
hsa-miR-6870-3p, hsa-miR-5088-5p, hsa-miR-4260, hsa-miR-4469, hsa-miR-4524a-3p, hsa-miR-93-5p, hsa-miR-4483, hsa-miR-185-3p, hsa-miR-4422, hsa-miR-5010-3p, hsa-miR-1976, hsa-miR-1184, hsa-miR-1915-3p, hsa-miR-640, hsa-miR-9-3p, hsa-miR-200a-3p, hsa-miR-17-3p, hsa-miR-6753-5p, hsa-miR-4507, hsa-miR-6870-5p, hsa-miR-6822-3p, hsa-miR-4768-3p, hsa-miR-5193, hsa-miR-125b-5p, hsa-miR-5582-5p,
hsa-miR-107, hsa-miR-200c-3p, hsa-miR-2682-3p, hsa-miR-6883-5p, hsa-miR-498-5p, hsa-miR-101-5p, hsa-miR-2681-5p, hsa-miR-4279, hsa-miR-6779-5p, hsa-miR-30b-3p, hsa-miR-30a-5p, hsa-miR-496, hsa-miR-6840-3p, hsa-miR-744-3p, hsa-miR-920, hsa-miR-1267, hsa-miR-20b-5p, hsa-miR-4796-3p, hsa-miR-6745, hsa-miR-6875-3p, hsa-miR-412-3p, hsa-miR-758-3p, hsa-miR-7152-5p, hsa-miR-6769b-5p, hsa-miR-3140-3p,
hsa-miR-6766-5p, hsa-miR-324-5p, hsa-miR-6791-3p, hsa-miR-548a-3p, hsa-let-7f-2-3p, hsa-miR-4429, hsa-miR-8075, hsa-miR-1909-3p, hsa-miR-646, hsa-miR-329-5p, hsa-miR-4302, hsa-miR-4733-3p, hsa-miR-3158-3p, hsa-miR-641, hsa-miR-513b-5p, hsa-miR-126-5p, hsa-miR-6512-3p, hsa-miR-3140-5p, hsa-miR-33a-5p, hsa-miR-8089, hsa-miR-6499-3p, hsa-miR-3972, hsa-miR-6815-5p, hsa-miR-6864-3p, hsa-miR-6072,
hsa-miR-298, hsa-miR-3941, hsa-miR-7158-3p, hsa-miR-410-3p, hsa-miR-1180-3p, hsa-miR-5087, hsa-miR-138-1-3p, hsa-miR-493-3p, hsa-miR-1257, hsa-miR-6831-3p, hsa-miR-7113-5p, hsa-miR-371a-5p, hsa-miR-548n, hsa-miR-24-3p, hsa-miR-4748, hsa-miR-10b-3p, hsa-miR-320c, hsa-miR-10b-5p, hsa-miR-30c-1-3p, hsa-miR-218-5p, hsa-miR-6893-5p, hsa-miR-1205, hsa-miR-8069, hsa-miR-4674, hsa-miR-2110,
hsa-miR-320a-3p, hsa-miR-6847-3p, hsa-miR-135b-5p, hsa-miR-93-3p, hsa-miR-4673, hsa-miR-508-5p, hsa-miR-4464, hsa-miR-342-3p, hsa-miR-27a-3p, hsa-miR-6849-3p, hsa-miR-6802-5p, hsa-miR-744-5p

microRNA set: SH2 domain binding (GO:0042169)
